Organism: Mus musculus
Source: miEAA, miRTarBase mature

microRNAs (1):
mmu-miR-3059-5p

microRNA set: Rtp4
